# lateral line ganglion

Organism: Danio rerio
Source: Alliance of Genome Resources curated wild-type expression
Aspect: zebrafish anatomy

Ganglion that develops from a cranial ectodermal placode and contains sensory neurons that innervate a lateral line.

Genes expressed here (95):
- cdh6 (cadherin 6): (Pharyngula:High-pec, RNA in situ) PMID:16258934; (Pharyngula:Prim-15, RNA in situ) PMID:16258934
- atp1b2b (ATPase Na+/K+ transporting subunit beta 2b): (Pharyngula:High-pec, RNA in situ); (Pharyngula:Prim-25, RNA in situ); 2 more
- midn (midnolin): (Pharyngula:Prim-15, RNA in situ); (Pharyngula:Prim-25, RNA in situ)
- zgc:91944 (zgc:91944): (Larval:Day 5, RNA in situ); (Pharyngula:High-pec, RNA in situ); 3 more
- eya2 (EYA transcriptional coactivator and phosphatase 2): (Pharyngula:Prim-15, RNA in situ); (Pharyngula:Prim-25, RNA in situ); 3 more
- fgf10a (fibroblast growth factor 10a): (Pharyngula:Prim-15, RNA in situ); (Pharyngula:High-pec, RNA in situ); 3 more
- krt8 (keratin 8): (Hatching:Long-pec, RNA in situ); (Pharyngula:High-pec, RNA in situ)
- atp5mc3b (ATP synthase membrane subunit c locus 3b): (Pharyngula:Prim-15, RNA in situ); (Pharyngula:Prim-25, RNA in situ)
- appb (amyloid beta precursor protein b): (Pharyngula:Prim-15, RNA in situ); (Pharyngula:Prim-5, RNA in situ); 3 more
- gsnb (gelsolin b): (Larval:Day 5, RNA in situ); (Segmentation:20-25 somites, RNA in situ); 6 more
- eml2 (EMAP like 2): (Pharyngula:Prim-15, RNA in situ); (Pharyngula:Prim-25, RNA in situ)
- klf6a (KLF transcription factor 6a): (Pharyngula:Prim-25, RNA in situ); (Pharyngula:Prim-5, RNA in situ); 5 more
- plxnb2a.1 (plexin b2a, tandem duplicate 1): (Larval:Protruding-mouth, RNA in situ) PMID:20737504
- sb:eu956 (sb:eu956): (Pharyngula:High-pec, RNA in situ); (Hatching:Long-pec, RNA in situ)
- dynll2a (dynein, light chain, LC8-type 2a): (Hatching:Long-pec, RNA in situ); (Pharyngula:High-pec, RNA in situ)
- atp6v1ab (ATPase H+ transporting V1 subunit Ab): (Pharyngula:High-pec, RNA in situ); (Hatching:Long-pec, RNA in situ)
- lingo1b (leucine rich repeat and Ig domain containing 1b): (Hatching:Long-pec, RNA in situ); (Pharyngula:High-pec, RNA in situ)
- cntn2 (contactin 2): (Pharyngula:Prim-5, RNA in situ) PMID:15829519
- nes (nestin): (Hatching:Long-pec, RNA in situ) PMID:25948585
- clic5b (CLIC family member 5b): (Larval:Day 5, RNA in situ)
- pabpc1b (poly A binding protein, cytoplasmic 1 b): (Pharyngula:High-pec, RNA in situ); (Segmentation:20-25 somites, RNA in situ); 3 more
- dusp2 (dual specificity phosphatase 2): (Pharyngula:Prim-25, RNA in situ); (Pharyngula:Prim-15, RNA in situ); 2 more
- gsna (gelsolin a): (Pharyngula:Prim-25, RNA in situ); (Hatching:Long-pec, RNA in situ)
- smad1 (SMAD family member 1): (Segmentation:26+ somites, RNA in situ); (Segmentation:20-25 somites, RNA in situ); 1 more
- muc5.7 (mucin5.7): (Larval:Day 5, RNA in situ)
- ulk2 (unc-51 like autophagy activating kinase 2): (Hatching:Long-pec, RNA in situ); (Pharyngula:High-pec, RNA in situ)
- evla (Enah/Vasp-like a): (Pharyngula:High-pec, RNA in situ); (Hatching:Long-pec, RNA in situ)
- six2a (SIX homeobox 2a): (Pharyngula:Prim-15, RNA in situ); (Pharyngula:High-pec, RNA in situ); 2 more
- desi2 (desumoylating isopeptidase 2): (Segmentation:26+ somites, RNA in situ); (Segmentation:20-25 somites, RNA in situ); 1 more
- uchl1 (ubiquitin carboxyl-terminal esterase L1 (ubiquitin thiolesterase)): (Pharyngula:High-pec, RNA in situ); (Pharyngula:Prim-25, RNA in situ); 5 more
- socs3b (suppressor of cytokine signaling 3b): (Pharyngula:Prim-25, RNA in situ); (Pharyngula:High-pec, RNA in situ); 5 more
- atp1a3b (ATPase Na+/K+ transporting subunit alpha 3b): (Pharyngula:Prim-25, RNA in situ)
- gpx4b (glutathione peroxidase 4b): (Pharyngula:Prim-25, RNA in situ); (Pharyngula:Prim-15, RNA in situ); 2 more
- prr15la (proline rich 15 like a): (Segmentation:20-25 somites, RNA in situ); (Segmentation:26+ somites, RNA in situ); 3 more
- prkcaa (protein kinase C, alpha, a): (Larval:Protruding-mouth, RNA in situ) PMID:29341136; (Larval:Day 5, RNA in situ) PMID:29341136
- tekt2 (tektin 2): (Pharyngula:High-pec, RNA in situ); (Larval:Day 5, RNA in situ); 1 more
- atp1b1b (ATPase Na+/K+ transporting subunit beta 1b): (Hatching:Long-pec, RNA in situ); (Pharyngula:High-pec, RNA in situ)
- cldn8.1 (claudin 8.1): (Segmentation:26+ somites, RNA in situ); (Hatching:Long-pec, RNA in situ); 5 more
- selenom (selenoprotein M): (Hatching:Long-pec, RNA in situ); (Pharyngula:Prim-25, RNA in situ); 2 more
- nudt9 (nudix (nucleoside diphosphate linked moiety X)-type motif 9): (Pharyngula:Prim-5, RNA in situ); (Pharyngula:High-pec, RNA in situ); 5 more
- pitpnc1b (phosphatidylinositol transfer protein cytoplasmic 1b): (Hatching:Long-pec, RNA in situ); (Pharyngula:Prim-5, RNA in situ); 5 more
- tmem178a (transmembrane protein 178a): (Pharyngula:Prim-5, RNA in situ)
- im:7142877 (im:7142877): (Hatching:Long-pec, RNA in situ); (Pharyngula:High-pec, RNA in situ)
- ptprdb (protein tyrosine phosphatase receptor type Db): (Pharyngula:Prim-5, RNA in situ) PMID:22326027
- flot1a (flotillin 1a): (Hatching:Pec-fin, RNA in situ) PMID:15690489; (Pharyngula:Prim-25, RNA in situ) PMID:15690489
- dhrs3a (dehydrogenase/reductase 3a): (Pharyngula:Prim-15, RNA in situ); (Pharyngula:Prim-25, RNA in situ)
- farsb (phenylalanyl-tRNA synthetase subunit beta): (Pharyngula:High-pec, RNA in situ); (Hatching:Long-pec, RNA in situ)
- ndrg4 (NDRG family member 4): (Larval:Day 5, RNA in situ)
- ywhag1 (3-monooxygenase/tryptophan 5-monooxygenase activation protein, gamma polypeptide 1): (Pharyngula:Prim-15, RNA in situ); (Pharyngula:Prim-25, RNA in situ)
- sv2bb (synaptic vesicle glycoprotein 2Bb): (Larval:Protruding-mouth, RNA in situ); (Hatching:Long-pec, RNA in situ)
- oxr1b (oxidation resistance 1b): (Pharyngula:Prim-5, RNA in situ) PMID:23567754; (Hatching:Long-pec, RNA in situ) PMID:23567754
- msx2b (muscle segment homeobox 2b): (Segmentation:26+ somites, RNA in situ); (Pharyngula:Prim-5, RNA in situ); 1 more
- klf17 (KLF transcription factor 17): (Segmentation:20-25 somites, RNA in situ); (Segmentation:26+ somites, RNA in situ); 1 more
- idh1 (isocitrate dehydrogenase (NADP(+)) 1): (Segmentation:26+ somites, RNA in situ); (Segmentation:20-25 somites, RNA in situ); 1 more
- abhd3 (abhydrolase domain containing 3, phospholipase): (Larval:Day 5, RNA in situ)
- vwa5a (von Willebrand factor A domain containing 5A): (Pharyngula:High-pec, RNA in situ); (Hatching:Long-pec, RNA in situ)
- lrpprc (leucine-rich pentatricopeptide repeat containing): (Pharyngula:High-pec, RNA in situ); (Hatching:Long-pec, RNA in situ)
- prnprs3 (prion protein, related sequence 3): (Pharyngula:Prim-15, RNA in situ) PMID:19278297
- agtpbp1 (ATP/GTP binding carboxypeptidase 1): (Larval:Day 6, RNA in situ) PMID:26161877
- elmo1 (engulfment and cell motility 1 (ced-12 homolog, C. elegans)): (Pharyngula:Prim-15, RNA in situ); (Hatching:Long-pec, RNA in situ); 2 more
- vim (vimentin): (Pharyngula:High-pec, RNA in situ); (Hatching:Long-pec, RNA in situ)
- rgs7a (regulator of G protein signaling 7a): (Pharyngula:High-pec, RNA in situ); (Hatching:Long-pec, RNA in situ)
- got2b (glutamic-oxaloacetic transaminase 2b, mitochondrial): (Hatching:Long-pec, RNA in situ); (Pharyngula:High-pec, RNA in situ)
- pkma (pyruvate kinase M1/2a): (Pharyngula:High-pec, RNA in situ); (Hatching:Long-pec, RNA in situ)
- scn4bb (sodium channel, voltage-gated, type IV, beta b): (Hatching:Long-pec, RNA in situ); (Pharyngula:High-pec, RNA in situ)
- ngfra (nerve growth factor receptor a (TNFR superfamily, member 16)): (Hatching:Long-pec, RNA in situ) PMID:19041397
- fut9b.3 (fucosyltransferase 9b, tandem duplicate 3): (Larval:Day 5, RNA in situ); (Segmentation:26+ somites, RNA in situ); 4 more
- calm2a (calmodulin 2a (phosphorylase kinase, delta)): (Pharyngula:Prim-25, RNA in situ); (Pharyngula:Prim-15, RNA in situ)
- capn2l (calpain 2, (m/II) large subunit, like): (Hatching:Long-pec, RNA in situ); (Pharyngula:High-pec, RNA in situ)
- stat3 (signal transducer and activator of transcription 3 (acute-phase response factor)): (Segmentation:20-25 somites, RNA in situ); (Pharyngula:Prim-25, RNA in situ); 6 more
- mbpa (myelin basic protein a): (Larval:Day 4, RNA in situ) PMID:15629703; (Larval:Day 5, RNA in situ) PMID:15797019
- gas6 (growth arrest specific 6): (Pharyngula:High-pec, RNA in situ); (Hatching:Long-pec, RNA in situ)
- pcbp4 (poly(rC) binding protein 4): (Hatching:Long-pec, RNA in situ); (Pharyngula:Prim-25, RNA in situ)
- atp1b3b (ATPase Na+/K+ transporting subunit beta 3b): (Segmentation:20-25 somites, RNA in situ); (Segmentation:26+ somites, RNA in situ); 1 more
- isl1a (ISL LIM homeobox 1a): (Pharyngula:Prim-5, RNA in situ) PMID:31488564
- anxa11b (annexin A11b): (Pharyngula:Prim-15, RNA in situ); (Pharyngula:Prim-25, RNA in situ); 2 more
- neurod1 (neuronal differentiation 1): (Hatching:Long-pec, RNA in situ) PMID:27892483
- gng13b (G protein subunit gamma 13b): (Pharyngula:Prim-5, RNA in situ); (Segmentation:26+ somites, RNA in situ); 6 more
- rassf1 (Ras association domain family member 1): (Pharyngula:Prim-15, RNA in situ); (Pharyngula:Prim-25, RNA in situ)
- esrrga (estrogen related receptor gamma a): (Pharyngula:Prim-25, RNA in situ) PMID:15876195
- rab6bb (RAB6B, member RAS oncogene family b): (Hatching:Long-pec, RNA in situ); (Larval:Day 5, RNA in situ); 1 more
- gria4b (glutamate ionotropic receptor AMPA type subunit 4b): (Segmentation:20-25 somites, RNA in situ); (Pharyngula:Prim-15, RNA in situ); 3 more
- hddc3 (HD domain containing 3): (Larval:Day 5, RNA in situ)
- tbx2b (T-box transcription factor 2b): (Pharyngula:Prim-5, RNA in situ) PMID:31488564
- scamp5a (secretory carrier membrane protein 5a): (Pharyngula:Prim-15, RNA in situ); (Segmentation:20-25 somites, RNA in situ); 5 more
- prdx5 (peroxiredoxin 5): (Pharyngula:Prim-5, RNA in situ); (Segmentation:26+ somites, RNA in situ); 2 more
- rtn4r (reticulon 4 receptor): (Larval:Day 4, RNA in situ) PMID:19041397; (Pharyngula:Prim-25, RNA in situ) PMID:19041397
- znf536 (zinc finger protein 536): (Pharyngula:Prim-15, RNA in situ)
- gapdhs (glyceraldehyde-3-phosphate dehydrogenase, spermatogenic): (Pharyngula:High-pec, RNA in situ); (Hatching:Long-pec, RNA in situ)
- cisha (cytokine inducible SH2 containing protein a): (Hatching:Long-pec, RNA in situ); (Pharyngula:High-pec, RNA in situ); 2 more
- inafm2 (InaF motif containing 2): (Pharyngula:Prim-25, RNA in situ) PMID:41650465; (Pharyngula:Prim-5, RNA in situ) PMID:41650465; 1 more
- sb:eu251 (sb:eu251): (Segmentation:20-25 somites, RNA in situ); (Pharyngula:Prim-5, RNA in situ); 1 more
- phlda1 (pleckstrin homology-like domain, family A, member 1): (Hatching:Long-pec, RNA in situ); (Pharyngula:High-pec, RNA in situ)
- esrrb (estrogen related receptor beta): (Pharyngula:Prim-25, RNA in situ) PMID:15876195
- hspa5 (heat shock protein family A (Hsp70) member 5): (Pharyngula:Prim-25, RNA in situ); (Segmentation:26+ somites, RNA in situ); 3 more

Further genes annotated to more specific terms (89):
actr10, adam19b, adarb1a, adgrg6, alcama, aplp2, appa, barx1, bmper, cacnb3a, cacnb3b, cadm1a, cadm2a, cadm2b, cadm3, cadm4, cdh10a, cdh4, chga, ckbb, cntnap2a, dctn1a, dctn1b, dkk3a, dmxl2,
dnm1a, dpysl2b, dpysl3, dpysl4, dpysl5a, dre-mir-183, elavl3, epcam, erbb3b, eya1, fgf5, foxd3, gfra1a, gfra1b, gpm6ab, gria2a, gria3a, gria3b, gria4a, grm8b, hmx1, hmx3a, hmx4, kcnn1b, kif5aa,
kifbp, klc4, m17, mapk8ip3, mdga1, met, mmp25b, myo10l1, neurog1, nrg1, nsfa, ntrk2b, or90b2, oxr1a, pappaa, prune2, ret, rspo2, scn8aa, shox2, six1b, slc71a1-1, slc71a1-2, snap25b, sncb,
sncgb, socs4, sox10, spry1, sptan1, st8sia1, stmn2a, stmn2b, syn1, syn2a, tlx3b, trpm2, trpv1, tubb5

Identifier: ZFA:0000120
Synonyms: lateral line ganglia; llg
Parent terms: is a cranial ganglion; part of lateral line system
Child terms with annotated genes: posterior lateral line ganglion (90); anterior lateral line ganglion (60); middle lateral line ganglion (4)
